Organism: Homo sapiens
Source: Harmonizome
Statements describing functions of genes distilled from biomedical publications

## ohdo
Genes: KAT6B, MED12

## t28
Genes: ADAMTS13, VWF

## individualization
Genes: ABCB1, CYP2B6, CYP3A4, GALNT11, TYMS

## tophaceous
Genes: P2RY6, SLC2A9

## pst1
Genes: CFTR, ST8SIA4

## hats
Genes: BANF1, CREBBP, IRF5, TFF1

## retinoschisis
Genes: ATP1A3, ATP1B2, BEST1, RS1

## th117
Genes: CCR6, CXCR3, IL1B

## tet3
tet methylcytosine dioxygenase 3. Members of the ten-eleven translocation (TET) gene family, including TET3, play a role in the DNA methylation process (Langemeijer et al., 2009 [PubMed 19923888]).[supplied by OMIM, Nov 2010] (NCBI Entrez Gene Database, 200424)
Genes: OGT, TET1, TET2, TET3

## pkczetaiota
Genes: PRKCI, PRKCQ

## mir1955p
Genes: MIR195, SLC2A3

## pxt1
Genes: CCDC33, PXT1

## proto
Genes: MYCL, NEWENTRY, RET

## pichcoated
Genes: ERCC6L, TOP2A

## angio
Genes: PDPN, VEGFA, VEGFC

## pilomatricoma
Genes: BMP2, BMP4, COL2A1, CTNNB1, FHL2, TGFB1

## poliosis
Circumscribed depigmentation of the hair of the head or the eyelashes. (Human Phenotype Ontology, HP_0002290)
Genes: KIT, MITF

## nadbinding
Genes: ADHFE1, ALDH2, CD38, CTBP1, DLD, HPGD

## hamartomatous
Genes: EREG, MSH3, MTOR, PTEN

## erysipelas
Genes: AZU1, TNF

## morf
Genes: BRD1, H3-4, KAT6A, KAT6B

## repens
Genes: KLK3, SRD5A1

## urination
The regulation of body fluids process in which parasympathetic nerves stimulate the bladder wall muscle to contract and expel urine from the body. (Gene Ontology, GO_0060073)
Genes: INHBA, S100A1, S100B

## cyanidin
Genes: CNR1, CNR2, NOS3

## hereditaria
Genes: ABCB6, ADA, ADAR

## divisum
Genes: CFTR, SPINK1

## postpubertal
Genes: HMGA1, HMGA2, IGF1, RBP4, SLC6A4

## breasts
Genes: BRCA1, BRCA2, EDAR, ESR1, PSMD10

## bicaudal
Genes: BICD1, F2R, RAB6A

## exertional
Genes: CKM, CPT1B, DMD, HIF1A, NPPB, RYR1


Collection: GeneRIF Biological Term Annotations
